microRNA set: WP327 GPCRs Class C Metabotropic glutamate pheromone
Species: Mus musculus
Database: miEAA, miRWalk Pathways mature

microRNAs (10):
- mmu-miR-149-5p
- mmu-miR-17-5p
- mmu-miR-181a-5p
- mmu-miR-223-3p
- mmu-miR-297a-5p
- mmu-miR-301b-3p
- mmu-miR-30e-5p
- mmu-miR-425-5p
- mmu-miR-758-3p
- mmu-miR-7b-5p
